Organism: Rattus norvegicus
Source: Gene Ontology annotations
Aspect: biological process
Evidence codes: IEA electronic annotation; IMP mutant phenotype; ISO sequence orthology; ISS sequence or structural similarity

Genes annotated directly (8):
- Ager (advanced glycosylation end product-specific receptor): involved in, IMP PMID:22301267
- Dab2ip (DAB2 interacting protein): involved in, ISS; ISO
- Dcn (decorin): acts upstream of or within, ISO
- Nr2f2 (nuclear receptor subfamily 2, group F, member 2): acts upstream of, ISO
- Ptprm (protein tyrosine phosphatase, receptor type, M): involved in, ISS; IEA; ISO
- Serpinf1 (serpin family F member 1): involved in, IMP PMID:11792807
- Svbp (small vasohibin binding protein): acts upstream of or within, ISO
- Synj2bp (synaptojanin 2 binding protein): involved in, ISS; ISO

Genes annotated directly: involved in, ISO (12):
- Sp100 (SP100 nuclear body protein)
- Slit2 (slit guidance ligand 2)
- Dll4 (delta like canonical Notch ligand 4)
- Apoe (apolipoprotein E)
- Mir21 (microRNA 21)
- Acvrl1 (activin A receptor like type 1)
- Mir503-2 (microRNA mir-503-2)
- Apoh (apolipoprotein H)
- Krit1 (KRIT1, ankyrin repeat containing)
- Mir503 (microRNA 503)
- Dnaja4 (DnaJ heat shock protein family (Hsp40) member A4)
- Adgrb1 (adhesion G protein-coupled receptor B1)

Genes annotated directly: involved in, IEA; ISO (5):
Thbs1 Stc1 Gdf2 Patz1 Bmp10

Further genes annotated to more specific terms (78):
Angpt2 Angpt4 Atp2b4 Card10 Csnk2b Cxcl13 Fgf2 Gadd45a Hdac5 Hmgb1 Hrg Hrgl1 Itgb1bp1 Jup Klf4 Map2k5 Mecp2 Mef2c Meox2 Mir101-2 Mir101a Mir129-1 Mir129-2 Mir132 Mir133b
Mir137 Mir146a Mir152 Mir15b Mir16-2 Mir193 Mir193a Mir196a1 Mir196a2 Mir199a2 Mir19b1 Mir19b2 Mir200b Mir200c Mir204 Mir205 Mir206 Mir20a Mir212 Mir22 Mir221 Mir24-1 Mir24-2 Mir26a1 Mir29b-3
Mir29b1 Mir29b2 Mir322 Mir322-2 Mir361 Mir410 Mir494 Mir497 Mir92a1 Mir92a2 Mirlet7a-2 Mirlet7a1 Mirlet7b Mirlet7c-1 Mirlet7c-2 Mmrn2 Notch1 Pdcd10 Pik3r2 Pparg Rgcc Rhoa Spred1 Stard13 Tbxa2r
Tgfb1 Tnf Vash1

GO term: negative regulation of endothelial cell migration
Any process that decreases the rate, frequency, or extent of the orderly movement of an endothelial cell into the extracellular matrix to form an endothelium.
Identifier: GO:0010596
Parent terms: is a regulation of endothelial cell migration; is a negative regulation of cell migration
Regulates: negatively regulates endothelial cell migration
Child terms with annotated genes: negative regulation of blood vessel endothelial cell migration (83); negative regulation of endothelial cell chemotaxis (8)
